Organism: Homo sapiens
Source: Probes & Drugs

Targets (7):
- GLA (galactosidase alpha): biochemical pActivity 4.3
- NFKB1 (nuclear factor kappa B subunit 1): modulator
- NFKB2 (nuclear factor kappa B subunit 2): modulator
- REL (REL proto-oncogene, NF-kB subunit): modulator
- RELA (RELA proto-oncogene, NF-kB subunit): modulator
- RELB (RELB proto-oncogene, NF-kB subunit): modulator
- STING1 (stimulator of interferon response cGAMP interactor 1): biochemical pActivity 4.05; cellular pActivity 4.38

Compound: VADIMEZAN
